Gene set: cellular response to misfolded protein
Species: Homo sapiens
Database: Harmonizome dataset GO Biological Process Annotations 2025
Description: Any process that results in a change in state or activity of a cell (in terms of movement, secretion, enzyme production, gene expression, etc.) as a result of a misfolded protein stimulus. (Gene Ontology, GO_0071218)
Link: http://amigo.geneontology.org/amigo/term/GO:0071218
Set type: biological process
Association: gene-biological process associations from curated gene annotations
Measurement: association by literature curation

Genes (16):
- DNAJB14 (DnaJ heat shock protein family (Hsp40) member B14)
- UFD1 (ubiquitin recognition factor in ER associated degradation 1)
- AKIRIN2 (akirin 2)
- UBE2W (ubiquitin conjugating enzyme E2 W)
- CAV1 (caveolin 1)
- KLHL15 (kelch like family member 15)
- UBR5 (ubiquitin protein ligase E3 component n-recognin 5)
- DNAJC18 (DnaJ heat shock protein family (Hsp40) member C18)
- UBR4 (ubiquitin protein ligase E3 component n-recognin 4)
- DNAJB12 (DnaJ heat shock protein family (Hsp40) member B12)
- ATXN3 (ataxin 3)
- RNF126 (ring finger protein 126)
- DERL1 (derlin 1)
- VCP (valosin containing protein)
- CUL3 (cullin 3)
- STUB1 (STIP1 homology and U-box containing protein 1)
